GO term: nucleoside triphosphate biosynthetic process
Species: Mus musculus
Database: Gene Ontology annotations
Description: The chemical reactions and pathways resulting in the formation of a nucleoside triphosphate, a compound consisting of a nucleobase linked to a deoxyribose or ribose sugar esterified with triphosphate on the sugar.
Identifier: GO:0009142
Synonyms: nucleoside triphosphate anabolism; nucleoside triphosphate biosynthesis; nucleoside triphosphate formation; nucleoside triphosphate synthesis
Parent terms: is a biosynthetic process; is a nucleoside triphosphate metabolic process
Child terms with annotated genes: GTP biosynthetic process (11); UTP biosynthetic process (9); CTP biosynthetic process (16); ATP biosynthetic process (81); ITP biosynthetic process (1)
Aspect: biological process
Evidence codes: IBA biological aspect of ancestor; IEA electronic annotation; ISO sequence orthology; ISS sequence or structural similarity

Genes annotated directly (7):
- Ak1 (adenylate kinase 1): involved in, IEA
- Ak3 (adenylate kinase 3): involved in, IBA
- Ak4 (adenylate kinase 4): involved in, IBA
- Nme1 (NME/NM23 nucleoside diphosphate kinase 1): involved in, IBA; IEA; ISO
- Nme2 (NME/NM23 nucleoside diphosphate kinase 2): involved in, ISS; IBA
- Nme3 (NME/NM23 nucleoside diphosphate kinase 3): involved in, ISS; IBA; IEA; ISO
- Nme4 (NME/NM23 nucleoside diphosphate kinase 4): involved in, IBA

Further genes annotated to more specific terms (95):
Atp5mf, Cmpk1, Atp5pd, Ndufb11, Ndufc2, Ndufs2, Ndufs6, Sdhc, Nme9, Atp5po, Atp5me, mt-Nd3, Uck1, Ndufa11, Sdhb, Ndufs4, Atp5mc3, Ndufs1, Nme5, Sdha, Nudt2, Ndufv2, Ndufa6, Nme6, mt-Nd4,
Ndufs8, Ndufa12, Ndufab1, mt-Atp8, Ndufb9, Bcl2l13, Lipa, Ldhd, Ndufs5, Atp5f1a, Ndufa1, Impdh1, Ndufb4, Ndufs3, Umps, Ndufb10, Slc25a13, Sdhd, Ndufb2, Atp5f1e, Pnp, Ndufb1, Stoml2, Ndufb8, Letmd1,
Atp5mc2, Ndufc1, Ctps1, mt-Nd2, Ndufa10, mt-Nd1, Cox11, Ndufa3, Ndufb7, Ndufb3, Ctps2, mt-Nd6, Tgfb1, Uck2, Impdh2, Ndufa7, Atp5mc1, Atg5lrt, mt-Atp6, Ndufa5, Mims2, Dhodh, Ndufv3, mt-Nd4l, Aldoa,
Ndufb5, Atp5f1c, Ndufa2, Atp5pf, Atp5f1b, Cad, Ndufa9, Ldhc, mt-Nd5, Ndufa13, Atp5mg, Ndufb6, Cox6b2, Nme7, Ndufa8, Atp5pb, Ndufs7, Ndufv1, Atp5f1d, Fam3a
